Compounds and their targets, Probes & Drugs
Organism: Homo sapiens
Each line gives the genes, then the name.

REP (biochemical pActivity 5.55) -> PD242869
REP (biochemical pActivity 5.56) -> CVT-2738
REP (biochemical pActivity 5.56); PRCP (biochemical pActivity 5.72); SIGMAR1 (biochemical pActivity 5.7) -> PD119414
REP (biochemical pActivity 5.57) -> AT-527
REP (biochemical pActivity 5.57) -> PD241137
REP (biochemical pActivity 5.61) -> PD243039
REP (biochemical pActivity 5.62); TDP2 (biochemical pActivity 6.48) -> Walrycin B
REP (biochemical pActivity 5.63) -> PD131302
REP (biochemical pActivity 5.63) -> PD148028
REP (biochemical pActivity 5.63) -> PD194361
REP (biochemical pActivity 5.63) -> ACDQ
REP (biochemical pActivity 5.63); JAK2 (biochemical pActivity 4.39) -> PD216976
REP (biochemical pActivity 5.63); PAK1 (inhibitor; biochemical pActivity 5.6); USP2 (biochemical pActivity 4.83) -> IPA-3
REP (biochemical pActivity 5.64) -> PD219764
REP (biochemical pActivity 5.64); METAP2 (biochemical pActivity 4.61); FBA1 (covalent; biochemical pActivity 7.88) -> PD225105
REP (biochemical pActivity 5.65) -> IOCANLIDIC ACID
REP (biochemical pActivity 5.66) -> PD137855
REP (biochemical pActivity 5.66) -> NSC34544
REP (biochemical pActivity 5.66) -> OR015002
REP (biochemical pActivity 5.66); NR2E1 (cellular pActivity 4.7) -> PD217407
REP (biochemical pActivity 5.66; cellular pActivity 5.46) -> SARS-CoV-2 nsp14-IN-3
REP (biochemical pActivity 5.67) -> PD245429
REP (biochemical pActivity 5.67); KDM6B (biochemical pActivity 5.15) -> Danshensu
REP (biochemical pActivity 5.69) -> PD216830
REP (biochemical pActivity 5.69) -> PD218436
REP (biochemical pActivity 5.69) -> PD242412
REP (biochemical pActivity 5.69); PTGS1 (biochemical pActivity 4.89) -> PROSCILLARIDIN
REP (biochemical pActivity 5.7) -> Sitagliptin Intermediate 2
REP (biochemical pActivity 5.7) -> PD241141
REP (biochemical pActivity 5.7); MAPK14 (inhibitor; biochemical pActivity 4.0); LTA4H (inhibitor) -> AT-464
REP (biochemical pActivity 5.71) -> PD130682
REP (biochemical pActivity 5.71) -> PD216977
REP (biochemical pActivity 5.71) -> PD218364
REP (biochemical pActivity 5.71) -> PD220075
REP (biochemical pActivity 5.72) -> PD210651
REP (biochemical pActivity 5.73) -> SB 268262
REP (biochemical pActivity 5.73); FBP1 (covalent; biochemical pActivity 6.07) -> PD168636
REP (biochemical pActivity 5.74) -> PD236580
REP (biochemical pActivity 5.74) -> PD240464
REP (biochemical pActivity 5.75) -> bemnifosbuvir
